GO term: positive aerotaxis
Species: Escherichia coli K-12
Database: Gene Ontology annotations
Description: The directed movement of a motile cell or organism towards a higher concentration of environmental oxygen.
Identifier: GO:0052131
Parent terms: is a aerotaxis; is a positive chemotaxis; is a positive energy taxis
Aspect: biological process
Evidence codes: IEA electronic annotation; IMP mutant phenotype

Genes annotated directly (1):
- aer (aerotaxis receptor): acts upstream of or within, IMP PMID:9190831 | involved in, IEA
